# cytoskeletal matrix organization at active zone

Organism: Rattus norvegicus
Source: Gene Ontology annotations
Aspect: biological process
Evidence codes: IMP mutant phenotype; ISO sequence orthology

The assembly and arrangement of cytomatrix proteins to form complexes in the cell cortex beneath the active zone, i.e. just beneath the presynaptic plasma membrane.

Genes annotated directly (1):
- Nlgn1 (neuroligin 1): involved in, IMP PMID:19628693; ISO

Identifier: GO:0048789
Synonyms: cytoskeletal matrix organisation at active zone
Parent terms: is a cortical cytoskeleton organization
